# combined oxidative phosphorylation deficiency 38

Organism: Caenorhabditis elegans
Source: Alliance of Genome Resources disease annotations
Evidence codes: IEA electronic annotation

A combined oxidative phosphorylation deficiency that has material basis in homozygous or compound heterozygous mutation in the MRPS14 gene on chromosome 1q25.1.

Associated genes (1):
- mrps-14 (Small ribosomal subunit protein uS14m): implicated via orthology, IEA based on MRPS14 (Hsa)

Identifier: DOID:0111466
Synonyms: COXPD38; MRPS14-related condition
Parent terms: is a autosomal recessive disease; is a combined oxidative phosphorylation deficiency
